Organism: Mus musculus
Source: miEAA, miRTarBase mature

microRNAs (6):
mmu-miR-1894-3p, mmu-miR-329-3p, mmu-miR-340-5p, mmu-miR-342-3p, mmu-miR-362-3p, mmu-miR-702-3p

microRNA set: Mtus1
